Disease: typhoid fever
Species: Mus musculus
Database: Alliance of Genome Resources disease annotations
Description: A primary bacterial infectious disease that is a communicable systemic illness, has material basis in Salmonella enterica subsp enterica serovar Typhi, which is transmitted by ingestion of food or water contaminated with the feces of an infected person. The infection has symptom fever, has symptom diarrhea, has symptom prostration, has symptom headache, has symptom splenomegaly, has symptom liver enlargement, has symptom eruption of rose-colored spots, and has symptom leukopenia.
Identifier: DOID:13258
Synonyms: Abdominal Typhus; Enteric Fever; enteric fevers; Typhoid; Typhoid Fevers; typhoids
Parent terms: is a salmonellosis
Evidence codes: IEA electronic annotation

Associated genes (6):
- Tnf (tumor necrosis factor): implicated via orthology, IEA based on TNF (Hsa)
- H2-Ab1 (histocompatibility 2, class II antigen A, beta 1): implicated via orthology, IEA based on HLA-DQB1 (Hsa)
- Lta (lymphotoxin A): implicated via orthology, IEA based on LTA (Hsa)
- H2-Eb2 (histocompatibility 2, class II antigen E beta2): implicated via orthology, IEA based on HLA-DRB1 (Hsa)
- Cftr (CF transmembrane conductance regulator): implicated via orthology, IEA based on CFTR (Hsa)
- H2-Eb1 (histocompatibility 2, class II antigen E beta): implicated via orthology, IEA based on HLA-DRB1 (Hsa)
